Disease: keratitis fugax hereditaria
Species: Homo sapiens
Database: GenCC gene-disease validity submissions
Identifier: MONDO:0007849

Genes (1):
- NLRP3 (NLR family pyrin domain containing 3): limited (autosomal dominant, Ambry Genetics); supportive (autosomal dominant, Orphanet) PMID:36275641
